# cyp1b1

Organism: Homo sapiens
Source: Harmonizome dataset GeneRIF Biological Term Annotations
Set type: biological term
Association: gene-biological term associations from literature-supported statements describing functions of genes
Measurement: association by literature curation

cytochrome P450, family 1, subfamily B, polypeptide 1. This gene encodes a member of the cytochrome P450 superfamily of enzymes. The cytochrome P450 proteins are monooxygenases which catalyze many reactions involved in drug metabolism and synthesis of cholesterol, steroids and other lipids. The enzyme encoded by this gene localizes to the endoplasmic reticulum and metabolizes procarcinogens such as polycyclic aromatic hydrocarbons and 17beta-estradiol. Mutations in this gene have been associated with primary congenital glaucoma; therefore it is thought that the enzyme also metabolizes a signaling molecule involved in eye development, possibly a steroid. [provided by RefSeq, Jul 2008] (NCBI Entrez Gene Database, 1545)

Genes (42):
ABCC4, AHR, AKT1, ARNT, CAT, CEBPB, COMT, CRYGC, CYP17A1, CYP19A1, CYP1A1, CYP1A2, CYP1B1, CYP2U1, CYP3A4, CYP3A5, CYP3A7, ESR1, ESR2, FASN, FOS, FOXC1, GJA1, GJA8, GSTM1,
GSTP1, GSTT1, HSD17B2, HSP90AA1, LTBP2, MAPK1, MPO, MYOC, NAT1, OPTN, PAX6, PITX2, PRKACB, SHBG, SOD2, SULT2B1, WDR36
